mushroom body gamma lobe slice 3
Drosophila melanogaster, Alliance of Genome Resources curated wild-type expression

Central-most slice of the mushroom body gamma lobe.

Identifier: FBbt:00100275
Synonyms: gamma lobe 3; gamma-3; gamma3; gamma3 compartment; mushroom body gamma lobe segment 3
Parent terms: is a mushroom body gamma lobe slice

Genes expressed here (5):
- amn (amnesiac): (adult stage, in situ reporter) PMID:26627257
- CG17646 (uncharacterized protein): (adult stage, in situ reporter) PMID:18395827; (adult stage, in situ reporter) PMID:26627257
- DAT (Dopamine transporter): (adult stage, in situ reporter) PMID:26627257
- Oamb (Octopamine receptor in mushroom bodies): (adult stage, in situ reporter) PMID:26627257; (adult stage, in situ reporter) PMID:25548178
- ple (pale): (adult stage, immunohistochemistry) PMID:19597562
